Set: renal adenoma
Species: Homo sapiens
Database: Harmonizome dataset DISEASES Text-mining Gene-Disease Association Evidence Scores
Set type: disease
Association: gene-disease associations from automated text-mining of biomedical literature
Measurement: association by text-mining

Genes (36):
- B3GAT1 (beta-1,3-glucuronyltransferase 1)
- KRT7 (keratin 7)
- WT1 (WT1 transcription factor)
- AMACR (alpha-methylacyl-CoA racemase)
- NCAM1 (neural cell adhesion molecule 1)
- SRMS (src-related kinase lacking C-terminal regulatory tyrosine and N-terminal myristylation sites)
- TFE3 (transcription factor binding to IGHM enhancer 3)
- KANK1 (KN motif and ankyrin repeat domains 1)
- TAS1R1 (taste 1 receptor member 1)
- PAX2 (paired box 2)
- MAF (MAF bZIP transcription factor)
- BRAF (B-Raf proto-oncogene, serine/threonine kinase)
- MAP3K20 (mitogen-activated protein kinase kinase kinase 20)
- PRCC (proline rich mitotic checkpoint control factor)
- TFEB (transcription factor EB)
- SS18 (SS18 subunit of BAF chromatin remodeling complex)
- KRT19 (keratin 19)
- CILK1 (ciliogenesis associated kinase 1)
- NUMBL (NUMB like endocytic adaptor protein)
- LATS1 (large tumor suppressor kinase 1)
- CD82 (CD82 molecule)
- CALD1 (caldesmon 1)
- VHL (von Hippel-Lindau tumor suppressor)
- PAX8 (paired box 8)
- VIM (vimentin)
- MYOG (myogenin)
- GSTA3 (glutathione S-transferase alpha 3)
- GSTA2 (glutathione S-transferase alpha 2)
- GSTA4 (glutathione S-transferase alpha 4)
- GSTA1 (glutathione S-transferase alpha 1)
- MIB1 (MIB E3 ubiquitin protein ligase 1)
- CA9 (carbonic anhydrase 9)
- CD24 (CD24 molecule)
- MYOD1 (myogenic differentiation 1)
- KRT8 (keratin 8)
- KRT5 (keratin 5)
